Organism: Gallus gallus
Source: Gene Ontology annotations
Aspect: biological process
Evidence codes: IEA electronic annotation

Genes annotated directly (2):
- NFKB1 (nuclear factor kappa B subunit 1): involved in, IEA
- EGF (epidermal growth factor): involved in, IEA

GO term: positive regulation of hyaluronan biosynthetic process
Any process that activates or increases the frequency, rate or extent of hyaluronan biosynthetic process.
Identifier: GO:1900127
Synonyms: activation of hyaluronan anabolism; activation of hyaluronan biosynthesis; activation of hyaluronan formation; activation of hyaluronan synthesis; positive regulation of hyaluronan anabolism; positive regulation of hyaluronan biosynthesis
Parent terms: is a positive regulation of macromolecule biosynthetic process; is a positive regulation of carbohydrate metabolic process; is a regulation of hyaluronan biosynthetic process
Regulates: positively regulates hyaluronan biosynthetic process
